Organism: Homo sapiens
Source: miEAA, GO Annotations indirect mature

microRNAs (13):
hsa-miR-1262, hsa-miR-26b-5p, hsa-miR-3652, hsa-miR-4430, hsa-miR-4505, hsa-miR-4701-3p, hsa-miR-5589-5p, hsa-miR-5787, hsa-miR-6736-5p, hsa-miR-6760-5p, hsa-miR-6776-5p, hsa-miR-6842-3p, hsa-miR-889-5p

microRNA set: Purkinje myocyte to ventricular cardiac muscle cell communication by electrical coupling (GO:0086055)
